Organism: Xenopus tropicalis
Source: Gene Ontology annotations
Aspect: cellular component
Evidence codes: IBA biological aspect of ancestor; IEA electronic annotation; ISS sequence or structural similarity

Genes annotated directly (5):
- dars1 (aspartyl-tRNA synthetase 1): part of, IBA
- iars1 (isoleucyl-tRNA synthetase 1): part of, IEA
- kars1 (lysyl-tRNA synthetase 1): part of, IBA
- qars1 (glutaminyl-tRNA synthetase 1): part of, IEA
- rars1 (arginyl-tRNA synthetase 1): part of, ISS; IEA

Genes annotated directly: part of, IEA; IBA (4):
eef1e1 mars1 aimp2 eprs1

GO term: aminoacyl-tRNA synthetase multienzyme complex
A multienzyme complex found in all multicellular eukaryotes composed of eight proteins with aminoacyl-tRNA synthetase activities (abbreviated as: ArgRS, AspRS, GluProRS, GlnRS, IleRS, LeuRS, LysRS, MetRS where RS is the enzyme, preceded by the amino acid it uses as a substrate) as well as three non-synthetase proteins (p43, p38, and p18) with diverse functions. Several of these subunits are known dimers, so the total polypeptide count in the multisynthetase complex is at least fifteen. All of the enzymes in this assembly catalyze the same reaction, the covalent attachment of an amino acid to either the 2'- or 3'-hydroxyl of the 3'-terminal adenosine of tRNA, but using different substrates.
Identifier: GO:0017101
Synonyms: aminoacyl-tRNA synthetase complex; multisynthetase complex
Parent terms: is a intracellular protein-containing complex; is a catalytic complex
